Relations of Homo sapiens PACC1 in MSigDB transcription factor motif sets, through Pathway Commons

PACC1 has its expression controlled by ELK1; ETS1; ETV4; GABPA; GABPB2; KAT2B; NRF1; SPI1.